C6orf164
Homo sapiens, miEAA, NPInter mature

microRNAs (12):
- hsa-miR-1208
- hsa-miR-1291
- hsa-miR-4272
- hsa-miR-4282
- hsa-miR-488-3p
- hsa-miR-513a-3p
- hsa-miR-548a-5p
- hsa-miR-548c-3p
- hsa-miR-548h-5p
- hsa-miR-548i
- hsa-miR-548j-5p
- hsa-miR-561-3p
